asphyxiating thoracic dystrophy 3
Homo sapiens, Alliance of Genome Resources disease annotations

An asphyxiating thoracic dystrophy that has material basis in homozygous or compound heterozygous mutation in the DYNC2H1 gene on chromosome 11q22.

Identifier: DOID:0110087
Synonyms: ATD3; polydactyly with neonatal chondrodystrophy, type 1; polydactyly with neonatal chondrodystrophy, type 3; polydactyly with neonatal chondrodystrophy, type I; polydactyly with neonatal chondrodystrophy, type III; Saldino-Noonan syndrome
Parent terms: is a asphyxiating thoracic dystrophy; is a autosomal recessive disease
Evidence codes: IAGP association of genotype and phenotype; IEA electronic annotation

Associated genes (2):
- DYNC2H1 (dynein cytoplasmic 2 heavy chain 1): implicated, IAGP | implicated via orthology, IEA based on Dync2h1 (Mmu)
- IFT80 (intraflagellar transport 80): implicated via orthology, IEA based on Ift80 (Mmu)
